Organism: Rattus norvegicus
Source: Gene Ontology annotations
Aspect: biological process
Evidence codes: IDA direct assay; IMP mutant phenotype; ISO sequence orthology

Genes annotated directly (3):
- Reg1a (regenerating family member 1 alpha): involved in, IMP PMID:24055447
- Ptprn (protein tyrosine phosphatase, receptor type, N): involved in, IMP PMID:18178618; ISO
- Cartpt (CART prepropeptide): involved in, IDA PMID:23250745

GO term: positive regulation of type B pancreatic cell proliferation
Any process that activates or increases the frequency, rate or extent of type B pancreatic cell proliferation.
Identifier: GO:1904692
Synonyms: positive regulation of pancreatic B cell proliferation; positive regulation of pancreatic beta cell proliferation; up regulation of pancreatic B cell proliferation; up regulation of pancreatic beta cell proliferation; up regulation of type B pancreatic cell proliferation; up-regulation of pancreatic B cell proliferation
Parent terms: is a positive regulation of epithelial cell proliferation; is a regulation of type B pancreatic cell proliferation
Regulates: positively regulates type B pancreatic cell proliferation
